Structure: lateral ventricle choroid plexus epithelium
Species: Mus musculus
Database: Alliance of Genome Resources curated wild-type expression
Identifier: EMAPA:37040
Parent terms: is a choroid plexus epithelium; part of lateral ventricle choroid plexus
Aspect: anatomical structure

Genes expressed here (9):
- Dmrt3 (doublesex and mab-3 related transcription factor 3): (TS28, RNA in situ) PMID:41630050
- Dmrta2 (doublesex and mab-3 related transcription factor like family A2): (TS28, RNA in situ) PMID:41630050
- Fgfr1 (fibroblast growth factor receptor 1): (TS20, immunohistochemistry) PMID:12644244
- Fgfr2 (fibroblast growth factor receptor 2): (TS23, immunohistochemistry) PMID:12644244; (TS26, immunohistochemistry) PMID:12644244; 1 more
- Fgfr3 (fibroblast growth factor receptor 3): (TS23, immunohistochemistry) PMID:12644244; (TS20, immunohistochemistry) PMID:12644244
- Fgfr4 (fibroblast growth factor receptor 4): (TS20, immunohistochemistry) PMID:12644244
- Foxj1 (forkhead box J1): (TS22, RNA in situ) PMID:9096351; (TS20, RNA in situ) PMID:9096351; 1 more
- Myo7a (myosin VIIA): (TS21, RNA in situ) PMID:9278160; (TS24, RNA in situ) PMID:9278160
- Slc29a4 (solute carrier family 29 (nucleoside transporters), member 4): (TS28, RNA in situ) PMID:17408864
